Organism: Homo sapiens
Source: Enrichr library Allen Brain Atlas 10x scRNA 2021
Set type: marker genes of a cell type
Resource: https://portal.brain-map.org/

Up-regulated or higher (11):
ADGRB1, AHR, BCL9, CIBAR1-DT, FOXN2, LOC101927132, LOC105377177, MARCHF4, PPP4R4, RSPO3, SLC9A2

Down-regulated or lower (80):
- RPL32 (ribosomal protein L32)
- EXT1 (exostosin glycosyltransferase 1)
- ATP6V0C (ATPase H+ transporting V0 subunit c)
- TMEM108 (transmembrane protein 108)
- PARD3 (par-3 family cell polarity regulator)
- HMGN3 (high mobility group nucleosomal binding domain 3)
- OSBPL1A (oxysterol binding protein like 1A)
- OLFM1 (olfactomedin 1)
- ME3 (malic enzyme 3)
- PKNOX2 (PBX/knotted 1 homeobox 2)
- RPS27A (ribosomal protein S27a)
- PPM1H (protein phosphatase, Mg2+/Mn2+ dependent 1H)
- CDH8 (cadherin 8)
- DLGAP4 (DLG associated protein 4)
- ZNF536 (zinc finger protein 536)
- FRY (FRY microtubule binding protein)
- ATP1A1 (ATPase Na+/K+ transporting subunit alpha 1)
- BRINP3 (BMP/retinoic acid inducible neural specific 3)
- RPS3 (ribosomal protein S3)
- AP3M2 (adaptor related protein complex 3 subunit mu 2)
- RPL10 (ribosomal protein L10)
- TMEM248 (transmembrane protein 248)
- FOXN3 (forkhead box N3)
- RPL26 (ribosomal protein L26)
- ZNF483 (zinc finger protein 483)
- RPL19 (ribosomal protein L19)
- DCLK2 (doublecortin like kinase 2)
- ATP5F1A (ATP synthase F1 subunit alpha)
- RETREG2 (reticulophagy regulator family member 2)
- CHPT1 (choline phosphotransferase 1)
- CRLF3 (cytokine receptor like factor 3)
- LOC105377866
- MIR124-1HG (MIR124-1 host gene)
- RPS7 (ribosomal protein S7)
- SHANK2 (SH3 and multiple ankyrin repeat domains 2)
- UQCRB (ubiquinol-cytochrome c reductase binding protein)
- GNPTAB (N-acetylglucosamine-1-phosphate transferase subunits alpha and beta)
- RPL7A (ribosomal protein L7a)
- SCN2B (sodium voltage-gated channel beta subunit 2)
- ZMAT4 (zinc finger matrin-type 4)
- DOCK4 (dedicator of cytokinesis 4)
- KHDRBS2 (KH RNA binding domain containing, signal transduction associated 2)
- VWC2 (von Willebrand factor C domain containing 2)
- RIMBP2 (RIMS binding protein 2)
- SF3B3 (splicing factor 3b subunit 3)
- GABBR1 (gamma-aminobutyric acid type B receptor subunit 1)
- ERLEC1 (endoplasmic reticulum lectin 1)
- FTH1 (ferritin heavy chain 1)
- LGI1 (leucine rich glioma inactivated 1)
- ZFPM2 (zinc finger protein, FOG family member 2)
- UNC5C (unc-5 netrin receptor C)
- NTRK3 (neurotrophic receptor tyrosine kinase 3)
- HS6ST3 (heparan sulfate 6-O-sulfotransferase 3)
- PRPF8 (pre-mRNA processing factor 8)
- CNIH1 (cornichon family member 1)
- SYP (synaptophysin)
- TRNT1 (tRNA nucleotidyl transferase 1)
- ITM2B (integral membrane protein 2B)
- SMIM13 (small integral membrane protein 13)
- KCNH7 (potassium voltage-gated channel subfamily H member 7)
- SRSF5 (serine and arginine rich splicing factor 5)
- CAMK4 (calcium/calmodulin dependent protein kinase IV)
- PDE10A (phosphodiesterase 10A)
- GABRA1 (gamma-aminobutyric acid type A receptor subunit alpha1)
- EIF4B (eukaryotic translation initiation factor 4B)
- INPP4B (inositol polyphosphate-4-phosphatase type II B)
- LRRTM4 (leucine rich repeat transmembrane neuronal 4)
- PLXNA4 (plexin A4)
- ANO4 (anoctamin 4)
- EDIL3 (EGF like and discoidin domains 3)
- HECW1 (HECT, C2 and WW domain containing E3 ubiquitin protein ligase 1)
- RPS15 (ribosomal protein S15)
- CNTNAP5 (contactin associated protein family member 5)
- EIF1 (eukaryotic translation initiation factor 1)
- GUCY1B1 (guanylate cyclase 1 soluble subunit beta 1)
- ILF3 (interleukin enhancer binding factor 3)
- SCAMP5 (secretory carrier membrane protein 5)
- FUT9 (fucosyltransferase 9)
- CTSF (cathepsin F)
- SNX2 (sorting nexin 2)

Set: Human Inh L5-6 SST PIK3CD
